MPP2 (Homo sapiens): relations recorded in MSigDB transcription factor motif sets

MPP2 has its expression controlled by ATF2; ATF4; ESRRA; GTF2A1; GTF2A2; HLF; LEF1; MYOD1; MYOG; NF1; NFIL3; NR1H4; PAX4; POU3F1; RFX1; RORA; SP1.